# EGR4 (early growth response 4)

Organism: Homo sapiens
Source: ChEA3, GTEx co-expression library
Content: the 300 genes whose expression follows the factor's most closely across GTEx samples

Co-expressed genes (300):
NPAS4, KCNA1, DGCR5, SLC8A2, CCDC177, OR1F1, RNF112, NEUROD1, GABRD, TRIM46, ACTL6B, GPR158, PCLO, SEZ6, SAMD14, NEUROD2, STX1B, BSN, PDZD7, TCEAL5, B4GALNT1, MEGF11, CAMK2B, AGAP2, CDH22,
ELAVL3, TUBB4A, SYT4, LINC02010, ADD2, MMP24, PRRT1, KCNQ2, PAK5, NRXN2, SPTBN4, CACNA1B, TLX3, PHYHIP, ATP2B3, EGR1, SYT12, GRIK2, STXBP1, PRRT2, FAM131B, TMEM132E, SLC12A5, CACNB4, LINC01516,
TRIM9, NMNAT2, KCNC1, CDH18, KLC2, AMER3, ENO2, HTR5A-AS1, RIMS1, DNM1, GALNT9, RIT2, ATP2B2, PCDHA8, CALN1, PHEX-AS1, CNKSR2, CPLX2, PCDHGC4, KCTD8, XKR7, KCND2, CBLN3, ATP6V1G2, RGS7,
ADGRL1, PRR36, CLVS1, CAMK4, DISP2, NDRG3, IQSEC3, CADM3, PRKCZ, LHFPL4, RTN4R, BRINP1, SYT3, AP3B2, STXBP5L, NDST3, TCEAL7, PPP2R5B, SRRM4, LZTS3, CRTC1, GPR137C, KIAA0513, RIPPLY2, SV2A,
ZIC1, KCNT1, TTBK1, GRM1, ABCG4, FAM241B, GRIN2C, SALL2, KRTAP5-AS1, CACNG2, FAM171A2, CA10, FBXO44, KCNH1, UNC13A, OPCML, BEGAIN, SYT9, PAX6, EFR3B, TMEM240, LINC01284, PCDHA5, PCNX2, ADAM22,
GPR162, CEND1, SH3GL2, SRGAP3, UNCX, SCN2A, CLVS2, SLC35F3, AKAIN1, KCNJ9, PTPRR, MAPK8IP2, DLG4, KIFC2, RASGRF1, MADD, SNAP91, H2AC25, OTX2, SRRM3, CELF4, PCDHA1, AJM1, ACAP3, SLC6A7,
APBA2, ADAM11, CPT1C, TRIM67, ARK2C, BEND6, UNC80, DNM3, RELN, PVALEF, RBFOX3, MYT1L, KCNK1, WSCD2, NREP, IGSF21, RHBDL1, CA11, PCDHA11, SLC35F4, ZFYVE28, TMEM145, PPIP5K1, ANKRD13B, SCN2B,
FSTL5, SHF, RPS6KL1, BRSK2, TSPYL4, TMEM59L, EN2, GDI1, MYT1, KIAA0087, NOS1AP, LMTK3, IQSEC2, DIRAS2, CELF5, PCDHAC2, JPH4, CBLN1, RALYL, UNC5A, GALNT13, SNAP25, SYT2, MAPK8IP3, MIR770,
SSTR2, NPTX1, TIAM1, NDRG4, MIR9-3HG, SPOCK2, PPM1H, MICAL2, MAB21L1, RAPGEF4-AS1, KCNK9, AAK1, CARMIL3, FAM131C, TMEM229B, KNDC1, PRRT3, APBB1, MGAT3, ATP6V0E2, CLSTN3, GPRIN1, INTS4P1, ZIC2, SVOP,
CLIP3, PURG, GFY, YPEL4, REEP2, LINC02470, FGF3, PCDHA13, PWAR6, CAMTA1, IGLON5, ASIC3, DENND6B, FRRS1L, CORO2B, CRMP1, SCAMP5, CELF3, DOC2B, LINC02693, EPHB1, C14orf132, GDAP1L1, GABRB2, NYAP1,
BRICD5, B3GNT4, RNFT2, BARHL2, MAPK9, TMEM266, GPR158-AS1, C20orf203, PABPC1L2A, ARHGAP44, NRXN3, MIR199B, APC2, TCEAL6, CELSR3, ZBTB18, RTN1, CNTNAP1, ZP2, GRM4, ETV1, RASGEF1C, LINC01750, MYT1L-AS1, GNB5,
CAMTA2, GPR19, ZIC5, GRIN1, VSX1, TMEM151B, PARD6A, ASIC1, NTM, UBAP1L, ST8SIA3, PDZD4, ACSL6, RAB3IP, SPTAN1, MTCL2, DUSP8, PSD3, CCDC106, GRIPAP1, CDH10, KIAA0319, BTBD8, FSD1, CCSAP
